Phenotype: Abnormal myocardium morphology
Species: Homo sapiens
Database: Human Phenotype Ontology gene annotations
Description: A structural anomaly of the muscle layer of the heart wall.
Identifier: HP:0001637
Synonyms: Abnormality of the myocardium
Parent terms: is a Abnormal heart morphology
Child terms with annotated genes: Cardiomyopathy (618); Myocardial fibrosis (24); Myocardial necrosis (4); Myocarditis (42); Abnormal morphology of myocardial trabeculae (22); Cardiac amyloidosis (5); Fatty replacement of ventricular myocardial tissue (3); Myofiber disarray (10); Increased myocardial glycogen content (2); Decreased myocardial glycogen content (1)
Further genes annotated only to more specific terms: 626

Genes with this phenotype in their diseases (22):
- C4A (complement C4A (Chido/Rodgers blood group)): Behçet disease (ORPHA:117, occasional)
- CCR1 (C-C motif chemokine receptor 1): Behçet disease (ORPHA:117, occasional)
- CPT2 (carnitine palmitoyltransferase 2): Carnitine palmitoyl transferase II deficiency, neonatal form (ORPHA:228308, occasional)
- ERAP1 (endoplasmic reticulum aminopeptidase 1): Behçet disease (ORPHA:117, occasional)
- FAS (Fas cell surface death receptor): Behçet disease (ORPHA:117, occasional)
- GBA1 (glucosylceramidase beta 1): Gaucher disease type 3 (ORPHA:77261, occasional)
- GLA (galactosidase alpha): Fabry disease (ORPHA:324, occasional)
- HLA-B (major histocompatibility complex, class I, B): Stevens-Johnson syndrome (ORPHA:36426, occasional); Behçet disease (ORPHA:117, occasional)
- IFNGR1 (interferon gamma receptor 1): Behçet disease (ORPHA:117, occasional)
- IKZF1 (IKAROS family zinc finger 1): Stevens-Johnson syndrome (ORPHA:36426, occasional)
- IL10 (interleukin 10): Behçet disease (ORPHA:117, occasional)
- IL12A (interleukin 12A): Behçet disease (ORPHA:117, occasional)
- IL12A-AS1 (IL12A antisense RNA 1): Behçet disease (ORPHA:117, occasional)
- IL23R (interleukin 23 receptor): Behçet disease (ORPHA:117, occasional)
- KLRC4 (killer cell lectin like receptor C4): Behçet disease (ORPHA:117, occasional)
- LMNA (lamin A/C): Familial dilated cardiomyopathy with conduction defect due to LMNA mutation (ORPHA:300751, frequent)
- MEFV (MEFV innate immunity regulator, pyrin): Behçet disease (ORPHA:117, occasional)
- SLC2A10 (solute carrier family 2 member 10): Arterial tortuosity syndrome (ORPHA:3342, occasional)
- STAT4 (signal transducer and activator of transcription 4): Behçet disease (ORPHA:117, occasional)
- TLR4 (toll like receptor 4): Behçet disease (ORPHA:117, occasional)
- TNFRSF1A (TNF receptor superfamily member 1A): Tumor necrosis factor receptor 1 associated periodic syndrome (ORPHA:32960, occasional)
- UBAC2 (UBA domain containing 2): Behçet disease (ORPHA:117, occasional)
